Peri-Implantitis
Homo sapiens, Enrichr library DisGeNET

Set type: genes associated with a disease
Resource: https://www.disgenet.org

Genes (18):
- IL1B (interleukin 1 beta)
- RUNX2 (RUNX family transcription factor 2)
- TERT (telomerase reverse transcriptase)
- IL1R1 (interleukin 1 receptor type 1)
- MMP9 (matrix metallopeptidase 9)
- FN1 (fibronectin 1)
- IL1A (interleukin 1 alpha)
- MMP2 (matrix metallopeptidase 2)
- IL4 (interleukin 4)
- PLG (plasminogen)
- CD14 (CD14 molecule)
- BTF3P11 (basic transcription factor 3 pseudogene 11)
- OLR1 (oxidized low density lipoprotein receptor 1)
- IL10 (interleukin 10)
- IL1RN (interleukin 1 receptor antagonist)
- TNF (tumor necrosis factor)
- TNFRSF11B (TNF receptor superfamily member 11b)
- IL23A (interleukin 23 subunit alpha)
